Organism: Homo sapiens
Source: ChEA3 tissue library, liver
Content: genes co-expressed with the factor in samples of this tissue

Co-expressed genes (300):
THBS2, PRELP, ISLR, BGN, MGP, COL10A1, SFRP4, NOTCH3, SULF1, PHLDB1, HEYL, COMP, FMNL3, TMEM119, IGFBP7, FNDC1, C1QTNF5, MYH11, THY1, PDLIM3, ADAMTS10, CTSK, CACNA1C, LRRC32, ENG,
ACTA2, SSC5D, NFASC, HIP1, STMN2, LTBP4, ANGPTL2, SOD3, HDAC7, SMTN, OLFML2B, TMEM204, GABBR1, ITGBL1, HTRA3, POSTN, CCN4, DOCK6, ANTXR1, CYBRD1, ETV3L, ZNF532, SCARF2, ARHGEF17, ADAMTS2,
DLGAP4, DCN, FBXO32, PLXDC1, PRRX1, SPRY4, PMEPA1, IRAG1, PHC2, PODN, SLAMF8, GLIS3, SMOC2, TNS1, DGKH, GAS1, ADAMTSL2, APP, RCN3, BHLHE41, DEPP1, RFX8, GAL3ST4, CDH11, LENG8,
VASH1, PLXND1, TIMP1, KLF7, SPRY1, MMP19, GFPT2, APOD, ARAP3, GDI1, ATP10A, RUSC2, FOXS1, WDR86, TTLL3, RHOJ, RGS11, IL34, IGFBP5, HAS1, DTX3, NFATC4, GPC4, COL6A2, MEGF6,
PACS2, MMP11, LTBP3, IL24, STING1, CLEC11A, CHST1, CD74, LIF, OLAH, PLEKHG5, PDLIM7, SMARCD3, FZD1, LAMC3, RHOQ, GGTLC4P, BICC1, CARNS1, RERG, CD93, PPP1R18, DIPK2B, EMILIN1, UNC5B,
SRPX2, LHFPL6, ERMN, ITGB5, CCDC40, RCAN2, PCDH12, SGCD, TNFAIP2, COL16A1, PODNL1, PPFIBP1, ARRDC2, SYNGAP1, P4HA3, ADAMTS7, PDGFRA, DNAAF9, ADGRA2, ZMIZ2, LY6H, HAS2, PACS1, HMGB3P7, SNAP25,
EMP1, NR2F2, CSNK1E, BCL6B, CRMP1, KANK2, PHF21A, ELN, ARNT2, ITGA10, TNFRSF25, HOMER3, GLDN, MXRA5, MMP13, ADCY4, SH3PXD2B, CYGB, PCGF3, RGS3, PML, ZSWIM4, CLCF1, SUSD6, NEO1,
LMCD1, XYLT1, RUNX1, HSPB2, MSL1, TMEM132A, GARRE1, PLEKHG2, DNM1, PAX2, SCTR, PLXNB2, TNC, CCDC57, IFT140, COL15A1, NOD1, ZEB1, FBLN5, ISLR2, VGLL4, RASSF8, MYO9B, INHBA, MYRF,
HTRA1, LZTS1, ZBTB4, RASAL2, FGF1, ITGA5, COL4A2, DCDC2, CHST15, TGFB1, MMP2, PLXDC2, RHBDF2, GEM, SYNPO2, MAP3K6, CCDC3, VEGFA, DAB2IP, CRIP2, KCTD10, AKT3, GALNT15, MPRIP, NPIPA1,
CHI3L2, STON1, DLG4, HSPB2-C11orf52, SIN3B, COL6A3, AHSA2P, MICALL2, DENND3, NBL1, PI15, GPR173, WNK2, CCDC9B, RBPMS, PDGFB, PDGFRB, FGFR2, SLCO2A1, COL8A1, NPIPB5, NOTCH4, MMP14, COL14A1, NRXN2,
MTMR9LP, SLC26A10P, MROH9, SLC34A2, KCNQ3, NAV3, POU6F1, SPRED1, MICAL1, TACC1, CYTH2, EPHA3, SPARCL1, TRIM46, ZNF618, NPDC1, ENTPD1, TP53I11, GRP, PLPP4, RGS4, ADAM12, CFTR, CCL28, C11orf96,
CLMP, NISCH, DLL4, MXRA7, HSPG2, SNAI1, RP11-540B6.3, GPR4, ARHGEF25, TAGLN, DNAH10, CPM, EPS8L1, CEMIP, APOL2, OSBPL5, IL1R1, MRAS, TMEM255B, PLVAP, ADARB1, TIPE3, KIAA1755, ADAM33, RPL10

Transcription factor: AEBP1 (AE binding protein 1)
